Organism: Canis lupus familiaris
Source: Gene Ontology annotations
Aspect: biological process
Evidence codes: IEA electronic annotation

Genes annotated directly (1):
- GUSB (glucuronidase beta): involved in, IEA

GO term: glucuronoside catabolic process
The chemical reactions and pathways resulting in the breakdown of glucuronosides, compound composed of a hydroxy compound linked to a glucuronate residue.
Identifier: GO:0019391
Synonyms: glucuronide catabolic process; glucuronide catabolism; glucuronoside breakdown; glucuronoside catabolism; glucuronoside degradation
Parent terms: is a glycoside catabolic process
